# regulation of dendritic cell differentiation

Organism: Bos taurus
Source: Gene Ontology annotations
Aspect: biological process
Evidence codes: IEA electronic annotation

Any process that modulates the frequency, rate or extent of dendritic cell differentiation.

Genes annotated directly (1):
- CEBPB (CCAAT enhancer binding protein beta): involved in, IEA

Further genes annotated to more specific terms (2):
- TMEM176A (transmembrane protein 176A)
- AGER (advanced glycosylation end-product specific receptor)

Identifier: GO:2001198
Parent terms: is a regulation of leukocyte differentiation
Regulates: regulates dendritic cell differentiation
Child terms with annotated genes: negative regulation of dendritic cell differentiation (1); positive regulation of dendritic cell differentiation (1)
